Organism: Homo sapiens
Source: Harmonizome dataset GO Biological Process Annotations
Set type: biological process
Association: gene-biological process associations from curated gene annotations
Measurement: association by literature curation

Genes (6):
SMO, GLI2, TRNP1, RFX4, PCNT, GLI1

Gene list: cerebellar cortex morphogenesis
The process in which the anatomical structure of the cranial nerves are generated and organized. The cerebellar cortex is a thin mantle of gray matter that covers the surface of each cerebral hemisphere. It has a characteristic morphology with convolutions (gyri) and crevices (sulci) that have specific functions. Six layers of nerve cells and the nerve pathways that connect them comprise the cerebellar cortex. Together, these regions are responsible for the processes of conscious thought, perception, emotion and memory as well as advanced motor function. (Gene Ontology, GO_0021696)
Link: http://amigo.geneontology.org/amigo/term/GO:0021696
